Factor: HIF1A (hypoxia inducible factor 1 subunit alpha) (part 7 of 9)
Species: Homo sapiens
Database: GTRD 20.06
Method: at least one ChIP-seq meta-cluster of the factor in the promoter, -1000 to +100 bp from the transcription start site

Bound genes, continued:
MIR5700, MIR5702, MIR5708, MIR574, MIR5787, MIR580, MIR584, MIR587, MIR589, MIR591, MIR599, MIR605, MIR6068, MIR6075, MIR6077, MIR6079, MIR6080, MIR6089, MIR6090, MIR6133, MIR6134, MIR615, MIR616, MIR618, MIR620,
MIR633, MIR635, MIR638, MIR644A, MIR6508, MIR6512, MIR6515, MIR6715A, MIR6715B, MIR6720, MIR6728, MIR6745, MIR6775, MIR6781, MIR6782, MIR6784, MIR6790, MIR6801, MIR6804, MIR6811, MIR6815, MIR6816, MIR6821, MIR6828, MIR6830,
MIR6853, MIR6855, MIR6860, MIR6876, MIR6888, MIR6892, MIR7-3, MIR7-3HG, MIR7111, MIR7153, MIR7155, MIR7157, MIR7159, MIR759, MIR760, MIR762HG, MIR7843, MIR7845, MIR7849, MIR7973-1, MIR7974, MIR8062, MIR8065, MIR8074, MIR8076,
MIR8485, MIR875, MIR9-1HG, MIR9-3HG, MIR933, MIR941-1, MIR941-2, MIR941-3, MIR941-4, MIR95, MIR99AHG, MIRLET7A2, MIRLET7I, MIRLET7IHG, MIS12, MIS18A, MIS18BP1, MISFA, MISO1, MISP, MISP3, MITD1, MITF, MIX23, MKI67,
MKKS, MKLN1, MKLN1-AS, MKNK1, MKNK2, MKRN1, MKRN2, MKRN2OS, MKRN3, MKRN7P, MKS1, MKX, MLC1, MLEC, MLF1, MLF1-DT, MLF2, MLH1, MLH3, MLKL, MLLT1, MLLT10, MLLT11, MLLT3, MLLT6,
MLN, MLPH, MLST8, MLX, MLXIP, MLXIPL, MLYCD, MMAB, MMACHC, MMADHC, MMADHC-DT, MMD, MME, MMEL1, MMGT1, MMP1, MMP10, MMP11, MMP13, MMP14, MMP15, MMP16, MMP17, MMP2, MMP20,
MMP23B, MMP24OS, MMP25, MMP26, MMP3, MMP7, MMP9, MMRN1, MMRN2, MMS19, MMS22L, MMUT, MN1, MNAT1, MND1, MNDA, MNMIP1, MNS1, MNT, MNX1, MOAP1, MOB1A, MOB1B, MOB3A, MOB3B,
MOB3C, MOB4, MOCOS, MOCS1, MOCS2, MOCS2-DT, MOCS3, MOGAT2, MOGAT3, MOGS, MOK, MON1A, MON1B, MON2, MORC2, MORC3, MORC4, MORF4L1, MORF4L2, MORN1, MORN2, MORN3, MORN4, MORN5, MOSMO,
MOSPD1, MOSPD2, MOSPD3, MOV10, MOV10L1, MOXD1, MPC1, MPC2, MPDU1, MPDU1-AS1, MPDZ, MPG, MPHOSPH10, MPHOSPH10P1, MPHOSPH6, MPHOSPH8, MPHOSPH9, MPI, MPIG6B, MPLKIP, MPND, MPO, MPP1, MPP2, MPP3,
MPP4, MPPE1, MPPED2, MPRIP, MPST, MPV17, MPV17L, MPV17L2, MPZL1, MPZL2, MPZL3, MRAS, MRC2, MRE11, MREG, MREGP1, MRFAP1, MRFAP1L1, MRFAP1L2, MRGBP, MRGPRG-AS1, MRI1, MRM1, MRM2, MRM3,
MRNIP, MRNIP-DT, MRO, MROCKI, MROH1, MROH5, MROH6, MROH8, MRPL1, MRPL10, MRPL11, MRPL12, MRPL13, MRPL14, MRPL15, MRPL16, MRPL17, MRPL18, MRPL19, MRPL2, MRPL20, MRPL20-AS1, MRPL21, MRPL22, MRPL24,
MRPL27, MRPL28, MRPL3, MRPL30, MRPL32, MRPL33, MRPL34, MRPL35, MRPL35P2, MRPL36, MRPL37, MRPL38, MRPL39, MRPL4, MRPL40, MRPL41, MRPL42, MRPL43, MRPL44, MRPL45, MRPL46, MRPL47, MRPL48, MRPL49, MRPL50,
MRPL51, MRPL52, MRPL53, MRPL54, MRPL55, MRPL57, MRPL58, MRPL9, MRPS10, MRPS11, MRPS12, MRPS14, MRPS15, MRPS16, MRPS17, MRPS18A, MRPS18B, MRPS18C, MRPS2, MRPS21, MRPS22, MRPS23, MRPS24, MRPS25, MRPS26,
MRPS27, MRPS28, MRPS30, MRPS30-DT, MRPS31, MRPS31P5, MRPS33, MRPS34, MRPS35, MRPS5, MRPS6, MRPS7, MRPS9, MRPS9-AS1, MRRF, MRS2, MRS2P1, MRTFA, MRTFB, MRTO4, MS4A13, MS4A14, MS4A15, MS4A5, MS4A6E,
MS4A7, MS4A8, MSANTD2, MSANTD2-AS1, MSANTD3, MSANTD4, MSC, MSC-AS1, MSH2, MSH3, MSH5, MSH5-SAPCD1, MSH6, MSI2, MSL1, MSL2, MSL3, MSL3P1, MSLN, MSLNL, MSMO1, MSMP, MSN, MSRA, MSRB1,
MSRB2, MSRB3, MSS51, MST1, MST1L, MST1R, MSTO1, MSX1, MSX2, MT-ATP6, MT-CO1, MT-CO3, MT-CYB, MT-ND1, MT-ND2, MT-ND3, MT-ND4, MT-ND4L, MT-ND5, MT-ND6, MT-RNR1, MT-RNR2, MT-TA, MT-TC, MT-TE,
MT-TF, MT-TG, MT-TH, MT-TI, MT-TL1, MT-TL2, MT-TM, MT-TN, MT-TP, MT-TQ, MT-TR, MT-TS2, MT-TT, MT-TV, MT-TW, MT-TY, MT1E, MT1F, MT1M, MT1X, MT2A, MT3, MTA1, MTA1-DT, MTA2,
MTA3, MTAP, MTARC1, MTARC2, MTATP6P31, MTBP, MTCH1, MTCH2, MTCL1, MTCL2, MTCO1P31, MTCO1P49, MTCO2P31, MTCO3P12, MTCO3P23, MTCO3P31, MTCO3P38, MTCO3P39, MTCO3P45, MTCP1, MTCYBP19, MTCYBP23, MTCYBP24, MTDH, MTERF1,
MTERF2, MTERF3, MTERF4, MTF1, MTF2, MTFMT, MTFP1, MTFR1, MTFR1L, MTFR2, MTG1, MTG2, MTHFD1, MTHFD1L, MTHFD2, MTHFD2L, MTHFD2P1, MTHFD2P3, MTHFD2P7, MTHFR, MTHFS, MTHFSD, MTIF2, MTIF3, MTLN,
MTM1, MTMR1, MTMR10, MTMR11, MTMR12, MTMR14, MTMR2, MTMR3, MTMR4, MTMR6, MTMR8, MTMR9, MTMR9LP, MTNAP1, MTND2P7, MTND3P1, MTND3P12, MTND3P13, MTND3P20, MTND3P7, MTND4LP1, MTND4LP11, MTND4LP13, MTND4LP23, MTND4LP24,
MTND4P24, MTND4P28, MTND5P1, MTND5P11, MTND5P19, MTND5P30, MTND5P32, MTND6P19, MTO1, MTOR, MTPAP, MTPN, MTR, MTRES1, MTRES1P2, MTREX, MTRF1, MTRF1L, MTRFR, MTRR, MTSS1, MTSS2, MTTP, MTURN, MTUS1,
MTUS1-DT, MTUS2, MTX1, MTX2, MTX3, MUC1, MUC12, MUC12-AS1, MUC13, MUC17, MUC20, MUC22, MUC3A, MUC5B, MUC6, MUC7, MUCL1, MUL1, MUS81, MUTYH, MVB12A, MVB12B, MVD, MVK, MVP,
MX1, MX2, MXD1, MXD3, MXD4, MXI1, MXRA5, MXRA7, MXRA8, MYADM, MYB, MYBBP1A, MYBL1, MYBL2, MYBPC1, MYBPH, MYBPHL, MYC, MYCBP, MYCBP2, MYCBP2-AS1, MYCBPAP, MYCL, MYCN, MYCNOS,
MYCNUT, MYCT1, MYD88, MYDGF, MYEF2, MYEOV, MYF6, MYG1, MYG1-AS1, MYH10, MYH11, MYH14, MYH15, MYH8, MYH9, MYH9-DT, MYHAS, MYL11, MYL12-AS1, MYL12A, MYL12B, MYL2, MYL4, MYL5, MYL6,
MYL6B, MYL6B-AS1, MYL9, MYLIP, MYLK, MYLK3, MYNN, MYO10, MYO15A, MYO15B, MYO18A, MYO18B, MYO19, MYO1A, MYO1B, MYO1B-AS1, MYO1C, MYO1D, MYO1E, MYO1F, MYO1H, MYO3A, MYO3B-AS1, MYO5A, MYO5B,
MYO5BP2, MYO5C, MYO6, MYO7A, MYO9A, MYO9A-AS1, MYO9B, MYOCD, MYOCOS, MYOF, MYOM1, MYOM2, MYOM3, MYORG, MYOZ1, MYOZ3, MYPN, MYPOP, MYRF, MYRFL, MYRIP, MYSM1, MYT1, MYT1L, MYZAP,
MZB1, MZF1, MZT1, MZT2A, MZT2B, N4BP1, N4BP2, N4BP2L1, N4BP2L2, N4BP3, NAA10, NAA11, NAA15, NAA16, NAA20, NAA25, NAA30, NAA35, NAA38, NAA40, NAA50, NAA50P2, NAA60, NAA80, NAAA,
NAALADL2, NAB1, NAB2, NABP1, NABP2, NACA, NACA4P, NACC1, NACC2, NADK, NADK2, NADSYN1, NAE1, NAF1, NAGA, NAGK, NAGLU, NAGPA, NAGPA-AS1, NAGS, NAIF1, NALCN, NALCN-AS1, NALF2, NALT1,
NAMPT, NAMPT-AS1, NAMPTP1, NANOG, NANOGP3, NANOGP8, NANOS1, NANOS3, NANP, NANS, NAP1L1, NAP1L2, NAP1L4, NAP1L4P3, NAPA, NAPB, NAPEPLD, NAPG, NAPSA, NARF, NARF-AS2, NARS1, NARS1P2, NARS2, NASP,
NAT1, NAT10, NAT14, NAT16, NAT8, NAT9, NATD1, NAV1, NAV2, NAV2-AS3, NAV3, NAXD, NAXD-AS1, NAXE, NBAS, NBDY, NBEA, NBEAL1, NBEAL2, NBEAP2, NBEAP4, NBN, NBPF1, NBPF11, NBPF12,
NBPF15, NBPF19, NBPF25P, NBPF26, NBPF3, NBPF9, NBR1, NBR2, NCALD, NCAM1, NCAM1-AS2, NCAM2, NCAPD2, NCAPD3, NCAPG, NCAPG2, NCAPH, NCAPH2, NCBP1, NCBP2, NCBP2AS2, NCBP2L, NCBP3, NCCRP1, NCDN,
NCEH1, NCF2, NCF4, NCF4-AS1, NCK1, NCK1-DT, NCK2, NCKAP1, NCKAP5, NCKAP5-AS1, NCKAP5-AS2, NCKAP5L, NCKIPSD, NCLN, NCOA1, NCOA2, NCOA3, NCOA4, NCOA5, NCOA5LP, NCOA6, NCOA7, NCOR1, NCOR2, NCR3LG1,
NCS1, NCSTN, NDC1, NDC80, NDE1, NDEL1, NDFIP1, NDFIP2, NDFIP2-AS1, NDN, NDNF, NDOR1, NDP, NDP-AS1, NDRG1, NDRG2, NDRG3, NDRG4, NDST1, NDST2, NDST3, NDST4, NDUFA1, NDUFA10, NDUFA11,
NDUFA12, NDUFA13, NDUFA2, NDUFA3, NDUFA3P2, NDUFA5, NDUFA6, NDUFA6-DT, NDUFA7, NDUFA8, NDUFA9, NDUFAB1, NDUFAF1, NDUFAF2, NDUFAF3, NDUFAF4, NDUFAF5, NDUFAF6, NDUFAF7, NDUFAF8, NDUFB1, NDUFB10, NDUFB10P2, NDUFB11, NDUFB2,
NDUFB3, NDUFB4, NDUFB4P2, NDUFB5, NDUFB6, NDUFB7, NDUFB8, NDUFB8P1, NDUFB9, NDUFC1, NDUFC2, NDUFC2-KCTD14, NDUFS1, NDUFS2, NDUFS3, NDUFS4, NDUFS5, NDUFS6, NDUFS7, NDUFS8, NDUFV1, NDUFV1-DT, NDUFV2, NDUFV2-AS1, NDUFV3,
NEAT1, NEB, NEBL, NECAB2, NECAB3, NECAP1, NECAP2, NECTIN1, NECTIN2, NECTIN3, NECTIN4, NEDD1, NEDD4, NEDD4L, NEDD8, NEDD8-MDP1, NEDD9, NEFL, NEGR1, NEIL1, NEIL2, NEIL3, NEK1, NEK10, NEK11,
NEK2, NEK2-DT, NEK3, NEK4, NEK5, NEK6, NEK7, NEK8, NEK9, NELFA, NELFB, NELFCD, NELFE, NELL1, NELL2, NEMF, NEMP1, NEMP2, NEMP2-DT, NENF, NENFP3, NEO1, NEPRO-AS1, NES, NET1,
NETO1, NETO2, NEU1, NEU3, NEU4, NEURL1, NEURL1-AS1, NEURL1B, NEURL2, NEURL3, NEURL4, NEUROD1, NEUROD4, NEUROG2, NEUROG3, NEXN, NEXN-AS1, NF1, NF1P6, NF1P8, NF2, NFASC, NFAT5, NFATC1, NFATC2,
NFATC2IP, NFATC3, NFATC4, NFE2, NFE2L1, NFE2L1-DT, NFE2L2, NFE2L3, NFE4, NFIA, NFIB, NFIC, NFIL3, NFIX, NFKB1, NFKB2, NFKBIA, NFKBIB, NFKBID, NFKBIE, NFKBIL1, NFKBIZ, NFRKB, NFS1, NFU1,
NFX1, NFXL1, NFYA, NFYB, NFYC, NGDN, NGEF, NGF, NGFR, NGLY1, NGRN, NHEJ1, NHERF1, NHERF2, NHLH2, NHLRC1, NHLRC2, NHLRC3, NHLRC4, NHP2, NHS, NHSL1, NHSL2, NHSL3, NIBAN1,
NIBAN2, NIBAN3, NICN1, NICOL1, NID1, NID2, NIF3L1, NIFK, NIFK-AS1, NIFKP3, NIM1K, NIN, NINJ1, NINJ2, NINL, NIP7, NIPA1, NIPA2, NIPAL1, NIPAL2, NIPAL3, NIPAL4, NIPBL, NIPSNAP1, NIPSNAP2,
NIPSNAP3A, NIPSNAP3B, NISCH, NIT1, NIT2, NKAIN1, NKAIN2, NKAIN4, NKAP, NKAPD1, NKAPP1, NKD1, NKD2, NKG7, NKILA, NKIRAS1, NKIRAS2, NKPD1, NKRF, NKTR, NKX1-2, NKX2-1, NKX2-2, NKX2-3, NKX3-1,
NKX3-2, NKX6-1, NKX6-3, NLE1, NLGN1, NLGN1-AS1, NLGN2, NLGN4X, NLK, NLN, NLRC5, NLRP1, NLRP12, NLRP14, NLRP3, NLRP7, NLRP8, NLRX1, NMB, NMBR, NMD3, NME1, NME1-NME2, NME2, NME3,
NME4, NME5, NME6, NME7, NME9, NMI, NMNAT1, NMNAT2, NMNAT3, NMRAL1, NMRAL2P, NMRK1, NMT1, NMT2, NMU, NMUR1, NNMT, NNT, NOA1, NOAZFP, NOB1, NOC2L, NOC3L, NOC4L, NOCT,
NOD1, NOD2, NOG, NOL10, NOL11, NOL12, NOL3, NOL4, NOL4L, NOL4L-DT, NOL6, NOL7, NOL8, NOL9, NOLC1, NOM1, NOMO1, NOMO2, NOMO3, NONO, NOP10, NOP14, NOP16, NOP2, NOP35P1,
NOP53, NOP53-AS1, NOP56, NOP58, NOP9, NOPCHAP1, NORAD, NOS1, NOS1AP, NOS2P4, NOS3, NOSIP, NOSTRIN, NOTCH1, NOTCH2, NOTCH2NLA, NOTCH2P1, NOTCH3, NOTUM, NOVA1, NOVA1-DT, NOVA2, NOX4, NOX5, NOXA1,
NOXO1, NPAS1, NPAS2, NPAS3, NPAT, NPC1, NPC2, NPDC1, NPEPPS, NPEPPSP1, NPFFR1, NPHP1, NPHP3, NPHP3-ACAD11, NPHP3-AS1, NPHP4, NPHS1, NPIPB2, NPIPB8, NPL, NPLOC4, NPM1, NPM2, NPM3, NPNT,
NPPB, NPPC, NPR1, NPR3, NPRL2, NPRL3, NPTN, NPTX1, NPTX2, NPTXR, NPW, NPY, NPY1R, NPY2R, NPY4R, NQO1, NQO1-DT, NQO2, NQO2-AS1, NR0B2, NR1D1, NR1D2, NR1H2, NR1H3, NR1H4,
NR1I2, NR2C1, NR2C2, NR2C2AP, NR2E3, NR2F1, NR2F1-AS1, NR2F2, NR2F2-AS1, NR2F6, NR3C1, NR3C2, NR4A1, NR4A2, NR4A3, NR5A2, NR6A1, NRAD1, NRARP, NRAS, NRAV, NRBF2, NRBP1, NRBP2, NRCAM,
NRDC, NRDE2, NREP, NRF1, NRG1, NRG2, NRG4, NRGN, NRIP1, NRK, NRL, NRM, NRN1, NRN1L, NRP1, NRP2, NRSN1, NRSN2, NRSN2-AS1, NRTN, NRXN1, NRXN1-DT, NRXN2, NRXN3, NSA2,
NSD1, NSD2, NSD3, NSDHL, NSFL1C, NSG1, NSG2, NSL1, NSMAF, NSMCE1, NSMCE1-DT, NSMCE2, NSMCE3, NSMCE4A, NSMF, NSRP1, NSUN2, NSUN3, NSUN4, NSUN5, NSUN6, NSUN7, NT5C, NT5C1A, NT5C2,
NT5C3A, NT5C3B, NT5DC1, NT5DC2, NT5DC3, NT5DC4, NT5E, NT5M, NTAN1, NTAQ1, NTF3, NTF4, NTHL1, NTM, NTM-AS3, NTMT1, NTN1, NTN3, NTN4, NTNG1, NTNG2, NTPCR, NTRAS, NTRK1, NTRK2,
NTSR1, NUAK1, NUAK2, NUB1, NUBP1, NUBP2, NUBPL, NUCB1, NUCB1-AS1, NUCB2, NUCKS1, NUCKS1P1, NUCLEOLIN, NUDC, NUDCD1, NUDCD2, NUDCD3, NUDT1, NUDT10, NUDT11, NUDT12, NUDT13, NUDT14, NUDT15, NUDT16,
NUDT16-DT, NUDT16L1, NUDT16L2P, NUDT17, NUDT18, NUDT19, NUDT2, NUDT21, NUDT22, NUDT3, NUDT4, NUDT5, NUDT6, NUDT7, NUDT8, NUDT9, NUF2, NUFIP1, NUFIP2, NUMA1, NUMA1-AS1, NUMBL, NUP107, NUP133, NUP153,
NUP155, NUP160, NUP188, NUP205, NUP210, NUP210L, NUP210P1, NUP214, NUP35, NUP37, NUP42, NUP43, NUP50, NUP50-DT, NUP54, NUP58, NUP62, NUP85, NUP88, NUP93, NUP93-DT, NUP98, NUPR1, NUS1, NUSAP1,
NUTF2, NUTF2P6, NUTM1, NUTM2A-AS1, NUTM2B-AS1, NVL, NWD1, NXF1, NXN, NXNL2, NXPE2, NXPE3, NXPE4, NXPH1, NXPH2, NXPH3, NXPH4, NXT1, NXT2, NYAP1, NYAP2, NYNRIN, OAF, OARD1, OAS1,
OAS2, OAS3, OASL, OAT, OAZ1, OAZ2, OAZ3, OBI1, OBSCN, OBSCN-AS1, OBSL1, OC90, OCA2, OCEL1, OCIAD1, OCIAD2, OCLN, OCRL, OCSTAMP, ODAD1, ODAD3, ODAD4, ODAM, ODAPH, ODC1,
ODF1, ODF2, ODF2L, ODR4, OFD1, OGA, OGDH, OGDHL, OGFOD1, OGFOD2, OGFOD3, OGFR, OGFR-AS1, OGFRL1, OGG1, OGT, OIP5, OIP5-AS1, OLA1, OLAH, OLFM1, OLFM2, OLFM3, OLFML2A, OLFML2B,
OLFML3, OLIG1, OLIG2, OLMALINC, OLR1, OMA1, ONECUT1, ONECUT2, OOSP1P1, OPA1, OPA3, OPCML, OPHN1, OPLAH, OPN3, OPRK1, OPRL1, OPRM1, OPTN, OR10AB1P, OR10AH1P, OR10G7, OR10H3, OR10J5, OR10R1P,
OR10R3P, OR10S1, OR10X1, OR11G2, OR11K2P, OR13A1, OR13C2, OR13C6P, OR13G1, OR1J1, OR1J4, OR1X5P, OR2A5, OR2G1P, OR2J1, OR2J2, OR2K2, OR2L13, OR2L3, OR2M5, OR2W4P, OR3D1P, OR4A11P, OR4D2, OR4H12P,
OR4K5, OR51B5, OR51F2, OR52A4P, OR52E1, OR52L2P, OR52P2P, OR5AC2, OR5AN2P, OR5H5P, OR5K4, OR5M1, OR5M9, OR6C70, OR6C74, OR6M2P, OR7C1, OR7E111FP, OR7E14P, OR7E2P, OR7E94P, OR8D1, OR8X1P, OR9G1, OR9G3P,
ORAI1, ORAI2, ORAI3, ORC1, ORC2, ORC3, ORC4, ORC5, ORC6, ORMDL1, ORMDL2, ORMDL3, OS9, OSBP, OSBP2, OSBPL10, OSBPL11, OSBPL1A, OSBPL3, OSBPL5, OSBPL6, OSBPL7, OSBPL8, OSBPL9, OSCAR,
OSCP1, OSER1, OSER1-DT, OSGEP, OSGEPL1, OSGEPL1-AS1, OSGIN1, OSGIN2, OSMR, OSR1, OSR2, OST4, OSTC, OSTCP1, OSTF1, OSTM1, OSTM1-AS1, OTOG, OTOP2, OTOR, OTUB1, OTUB2, OTUD1, OTUD3, OTUD4,
OTUD5, OTUD6B, OTUD6B-AS1, OTUD7A, OTUD7B, OTULIN, OTULIN-DT, OTULINL, OTX1, OVCA2, OVGP1, OVOL1, OVOL1-AS1, OVOL2, OVOS2P, OXA1L, OXA1L-DT, OXCT1, OXCT2P1, OXLD1, OXNAD1, OXR1, OXSM, OXSR1, OXTR,
P2RX4, P2RX5, P2RX6, P2RX7, P2RY1, P2RY12, P2RY14, P2RY2, P2RY6, P2RY8, P3H1, P3H2, P3H2-AS1, P3H3, P3H4, P4HA1, P4HA2, P4HA2-AS1, P4HA3, P4HB, P4HTM, PA2G4, PAAF1, PABIR1, PABIR2,
PABIR3, PABPC1, PABPC1L, PABPC4, PABPC4L, PABPN1, PACC1, PACRG, PACRG-AS1, PACRG-AS3, PACRGL, PACS1, PACS2, PACSIN1, PACSIN2, PACSIN3, PADI1, PADI2, PADI4, PAF1, PAFAH1B1, PAFAH1B2, PAFAH1B2P2, PAFAH1B3, PAFAH2,
PAG1, PAGR1, PAH, PAICS, PAIP1, PAIP2, PAIP2B, PAK1, PAK1IP1, PAK2, PAK3, PAK4, PAK5, PAK6-AS1, PALB2, PALD1, PALLD, PALM, PALM2, PALM2AKAP2, PALM3, PALMD, PALS1, PALS2, PAM,
PAM16, PAMR1, PAN2, PAN3, PANDAR, PANK1, PANK1-AS1, PANK2, PANK3, PANK4, PANX1, PANX2, PAOX, PAPLN, PAPOLA, PAPOLG, PAPPA, PAPSS1, PAPSS2, PAQR3, PAQR4, PAQR5, PAQR5-DT, PAQR8, PAQR9,
PAQR9-AS1, PARAIL, PARD3, PARD3B, PARD6A, PARD6B, PARD6G, PARD6G-AS1, PARG, PARGP1, PARK7, PARL, PARM1, PARN, PARP1, PARP10, PARP11, PARP12, PARP14, PARP15, PARP16, PARP2, PARP3, PARP4, PARP6,
PARP8, PARP9, PARPBP, PARS2, PART1, PARVA, PARVB, PASK, PATE2, PATJ, PATL1, PATL1-DT, PATL2, PATZ1, PAWR, PAX2, PAX5, PAX6, PAX8, PAX8-AS1, PAX9, PAXBP1, PAXBP1-AS1, PAXIP1, PAXIP1-DT,
PBDC1, PBK, PBLD, PBRM1, PBX1, PBX2, PBX3, PBX4, PBXIP1, PC, PCAT19, PCAT5, PCAT7, PCBD1, PCBD2, PCBP1, PCBP1-AS1, PCBP2, PCBP2-OT1, PCBP3, PCBP4, PCCA, PCCB, PCDH1, PCDH10,
PCDH10-DT, PCDH11X, PCDH12, PCDH15, PCDH17, PCDH18, PCDH19, PCDH7, PCDH9, PCDHA13, PCDHA3, PCDHA4, PCDHA5, PCDHAC1, PCDHAC2, PCDHB1, PCDHB11, PCDHB13, PCDHB16, PCDHB2, PCDHB3, PCDHB5, PCDHB6, PCDHB9, PCDHGA1,
PCDHGA10, PCDHGA3, PCDHGB1, PCDHGB2, PCDHGB3, PCDHGB5, PCDHGB9P, PCDHGC3, PCDHGC5, PCED1A, PCED1B, PCED1B-AS1, PCF11, PCGF1, PCGF2, PCGF3, PCGF3-AS1, PCGF5, PCGF6, PCID2, PCIF1, PCK1, PCK2, PCLAF, PCLO,
PCM1, PCMT1, PCMTD1, PCMTD2, PCNA, PCNP, PCNT, PCNX1, PCNX2, PCNX3, PCNX4, PCNX4-DT, PCOLCE, PCOLCE-AS1, PCOLCE2, PCOTH, PCP4, PCP4L1, PCSK1, PCSK1N, PCSK2, PCSK4, PCSK5, PCSK6, PCSK6-AS1,
PCSK7, PCSK9, PCTP, PCYOX1, PCYOX1L, PCYT1A, PCYT2, PDAP1, PDCD1, PDCD10, PDCD11, PDCD1LG2, PDCD2, PDCD2L, PDCD4, PDCD5, PDCD6, PDCD6IP, PDCD6IPP2, PDCD7, PDCL, PDCL3, PDE11A, PDE1B, PDE1C,
PDE2A, PDE2A-AS1, PDE3A, PDE3B, PDE4A, PDE4B, PDE4C, PDE4D, PDE4D-AS1, PDE4DIP, PDE4DIPP6, PDE5A, PDE6D, PDE7A, PDE7B, PDE7B-AS1, PDE8A, PDE8B, PDE9A, PDF, PDGFA, PDGFA-DT, PDGFB, PDGFC, PDGFD,
PDGFRA, PDGFRB, PDHA1, PDHA1P1, PDHB, PDHX, PDIA2, PDIA3, PDIA4, PDIA5, PDIA6, PDIK1L, PDK1, PDK2, PDK3, PDK4, PDLIM1, PDLIM1P4, PDLIM2, PDLIM3, PDLIM4, PDLIM5, PDLIM7, PDP1, PDP2,
PDPK1, PDPN, PDPR, PDPR2P, PDRG1, PDS5A, PDS5B, PDSS1, PDSS2, PDXDC1, PDXDC2P, PDXDC2P-NPIPB14P, PDXK, PDXP, PDXP-DT, PDYN, PDYN-AS1, PDZD11, PDZD2, PDZD4, PDZD7, PDZD8, PDZD9, PDZK1IP1, PDZPH1P,
PDZRN3, PEA15, PEAK1, PEBP1, PEBP4, PECAM1, PECR, PEDS1, PEDS1-UBE2V1, PEF1, PEG10, PELATON, PELI1, PELI2, PELI3, PELO, PELP1, PELP1-DT, PEMT, PENK, PEPD, PER1, PER2, PER3, PERM1,
PERP, PES1, PET100, PET117, PEX1, PEX10, PEX11A, PEX11B, PEX11G, PEX12, PEX13, PEX14, PEX16, PEX19, PEX2, PEX26, PEX3, PEX39, PEX5, PEX5L, PEX6, PEX7, PF4, PFAS, PFDN1,
PFDN2, PFDN4, PFDN5, PFDN6, PFKFB2, PFKFB3, PFKFB3-AS1, PFKFB4, PFKL, PFKM, PFKP, PFKP-DT, PFN1, PFN2, PFN4, PGAM1, PGAM1P13, PGAM1P5, PGAM2, PGAM5, PGAP1, PGAP2, PGAP3, PGAP4, PGAP6,
PGBD1, PGBD2, PGBD4, PGBD5, PGC, PGCKA1, PGD, PGF, PGGHG, PGGT1B, PGK1, PGLS, PGLS-DT, PGLYRP2, PGM1, PGM2, PGM2L1, PGM3, PGM5P2, PGP, PGPEP1, PGRMC1, PGRMC2, PGS1, PHACTR1,
PHACTR2, PHACTR3, PHACTR3-AS1, PHACTR4, PHAF1, PHAX, PHB1, PHB1P14, PHB2, PHC1, PHC2, PHC3, PHETA1, PHETA2, PHF1, PHF10, PHF11, PHF12, PHF13, PHF14, PHF19, PHF2, PHF20, PHF20L1, PHF21A,
PHF21B, PHF23, PHF24, PHF3, PHF5A, PHF6, PHF7, PHF8, PHGDH, PHIP, PHKA1, PHKA2, PHKB, PHKG1, PHKG2, PHLDA1, PHLDA2, PHLDA3, PHLDB1, PHLDB2, PHLDB3, PHLPP1, PHLPP2, PHOSPHO1, PHOSPHO2,
PHOX2A, PHPT1, PHRF1, PHTF1, PHTF2, PHYH, PHYHIP, PHYHIPL, PHYKPL, PI16, PI3, PI4K2A, PI4K2B, PI4KA, PI4KB, PIANP, PIAS1, PIAS2, PIAS3, PIAS4, PIBF1, PICALM, PICART1, PICK1, PICSAR,
PID1, PIDD1, PIERCE1, PIERCE2, PIEZO1, PIEZO2, PIF1, PIGA, PIGB, PIGBOS1, PIGC, PIGF, PIGG, PIGH, PIGK, PIGL, PIGM, PIGN, PIGO, PIGO-AS1, PIGP, PIGQ, PIGS, PIGT, PIGU,
PIGV, PIGW, PIGX, PIGZ, PIH1D1, PIH1D2, PIK3AP1, PIK3C2A, PIK3C2B, PIK3C2G, PIK3C3, PIK3CA, PIK3CA-DT, PIK3CB, PIK3CD, PIK3CD-AS2, PIK3IP1, PIK3R1, PIK3R2, PIK3R3, PIK3R4, PIK3R5, PIK3R5-DT, PIKFYVE, PIM1,
PIM2, PIM3, PIMREG, PIN1, PIN1-DT, PIN4, PINCR, PINK1, PINX1, PIP, PIP4K2A, PIP4K2B, PIP4K2C, PIP4P1, PIP4P2, PIP5K1A, PIP5K1B, PIP5K1C, PIP5KL1, PIPOX, PIR, PIRAT1, PISD, PITHD1, PITPNA,
PITPNA-AS1, PITPNB, PITPNC1, PITPNM1, PITPNM2, PITPNM3, PITRM1, PITX1, PITX1-AS1, PITX3, PIWIL2, PIWIL4, PIWIL4-AS1, PJA1, PJA2, PJVK, PKD1, PKD1-AS1, PKD1L2, PKD1P6, PKD2, PKD2L2, PKDCC, PKHD1, PKHD1L1,
PKIA, PKIB, PKIG, PKM, PKMYT1, PKN1, PKN2, PKN3, PKNOX1, PKNOX2, PKNOX2-DT, PKP1, PKP2, PKP3, PKP4, PKP4-AS1, PLA2G12A, PLA2G15, PLA2G4B, PLA2G4C, PLA2G4D, PLA2G4E-AS1, PLA2G4F, PLA2G6, PLA2G7,
PLA2R1, PLAA, PLAAT1, PLAAT3, PLAC8, PLAC9, PLAC9P1, PLAG1, PLAGL1, PLAGL2, PLAT, PLAU, PLAUR, PLB1, PLBD1, PLBD1-AS1, PLBD1-AS2, PLBD2, PLCB1-IT1, PLCB2, PLCB3, PLCB4, PLCD1, PLCD3, PLCE1,
PLCE1-AS2, PLCG1, PLCG1-AS1, PLCH1, PLCH2, PLCL1, PLCL2, PLCXD1, PLCXD2, PLCXD3, PLCZ1, PLD1, PLD2, PLD3, PLD5, PLD6, PLEC, PLEK, PLEK2, PLEKHA1, PLEKHA2, PLEKHA3, PLEKHA4, PLEKHA5, PLEKHA6,
PLEKHA7, PLEKHA8, PLEKHA8P1, PLEKHB1, PLEKHB2, PLEKHD1, PLEKHF1, PLEKHF2, PLEKHG1, PLEKHG2, PLEKHG3, PLEKHG4, PLEKHG4B, PLEKHG5, PLEKHG6, PLEKHG7, PLEKHH1, PLEKHH2, PLEKHH3, PLEKHJ1, PLEKHM1, PLEKHM1P1, PLEKHM2, PLEKHM3, PLEKHN1,
PLEKHO1, PLEKHO2, PLEKHS1, PLET1, PLGRKT, PLIN2, PLIN3, PLIN4, PLIN5, PLK1, PLK2, PLK3, PLK4, PLLP, PLOD1, PLOD2, PLOD3, PLP2, PLPBP, PLPP1, PLPP2, PLPP3, PLPP4, PLPP5, PLPP6,
PLPP7, PLPPR1, PLPPR2, PLPPR5, PLRG1, PLS1, PLS3, PLSCR1, PLSCR2, PLSCR3, PLSCR4, PLSCR5, PLTP, PLXDC1, PLXDC2, PLXNA2, PLXNA3, PLXNA4, PLXNB1, PLXNB2, PLXNB3, PLXNC1, PLXND1, PM20D2, PMAIP1,
PMCH, PMEL, PMEPA1, PMF1, PMF1-BGLAP, PMFBP1, PML, PMM1, PMP22, PMPCA, PMPCB, PMS1, PMS2, PMS2CL, PMS2P3, PMS2P4, PMS2P7, PMVK, PNCK, PNISR, PNKD, PNKP, PNMA1, PNMA2, PNN,
PNO1, PNP, PNPLA1, PNPLA2, PNPLA3, PNPLA4, PNPLA6, PNPLA7, PNPLA8, PNPO, PNPT1, PNRC1, PNRC1-DT, PNRC2, POC1A, POC1B-GALNT4, POC5, PODN, PODNL1, PODXL, PODXL2, POF1B, POFUT1, POFUT2, POFUT3,
POFUT4, POGK, POGLUT1, POGLUT2, POGLUT3, POGZ, POLA1, POLA2, POLB, POLD1, POLD2, POLD3, POLD4, POLDIP2, POLDIP3, POLE, POLE2, POLE3, POLE4, POLG, POLG-DT, POLG2, POLH, POLI, POLK,
POLL, POLM, POLN, POLQ, POLR1A, POLR1B, POLR1C, POLR1E, POLR1F, POLR1G, POLR1H, POLR1HASP, POLR2B, POLR2C, POLR2D, POLR2E, POLR2F, POLR2F-AS1, POLR2G, POLR2H, POLR2I, POLR2J, POLR2J3-UPK3BL2, POLR2J4, POLR2K,
POLR2L, POLR2LP1, POLR2M, POLR3A, POLR3B, POLR3C, POLR3D, POLR3E, POLR3F, POLR3G, POLR3GL, POLR3H, POLR3K, POLRMT, POM121, POM121C, POM121L12, POM121L2, POMGNT1, POMGNT2, POMK, POMP, POMT1, POMT2, POMZP3,
PON2, PON3, POP1, POP4, POP5, POP7, POPDC1-AS1, POPDC2, POPDC3, POR, PORCN, PORCN-DT, POT1, POTEA, POTEG, POTEH, POU2AF1, POU2AF3, POU2F1, POU2F2, POU2F3, POU3F1, POU3F2, POU6F1, POU6F2,
PPA1, PPA2, PPAN, PPAN-P2RY11, PPARA, PPARD, PPARG, PPARGC1A, PPARGC1B, PPAT, PPBPP2, PPCDC, PPCS, PPDPF, PPDPFL, PPEF1, PPEF1-AS1, PPEF2, PPFIA1, PPFIA2, PPFIA2-AS1, PPFIA2-AS2, PPFIA3, PPFIA4, PPFIBP1,
PPFIBP2, PPHLN1, PPIA, PPIAP10, PPIAP17, PPIAP28, PPIAP46, PPIAP67, PPIAP68, PPIAP75, PPIB, PPIC, PPID, PPIE, PPIF, PPIG, PPIH, PPIL1, PPIL2, PPIL3, PPIL4, PPIL6, PPIP5K2, PPL, PPM1A,
PPM1B, PPM1D, PPM1E, PPM1F, PPM1G, PPM1H, PPM1J, PPM1K, PPM1K-DT, PPM1L, PPM1M, PPM1N, PPME1, PPOX, PPP1CA, PPP1CB, PPP1CC, PPP1R10, PPP1R11, PPP1R12A, PPP1R12B, PPP1R12C, PPP1R13B, PPP1R13B-DT, PPP1R13L,
PPP1R14B, PPP1R14B-AS1, PPP1R14C, PPP1R15A, PPP1R15B, PPP1R16A, PPP1R16B, PPP1R18, PPP1R1A, PPP1R1C, PPP1R2, PPP1R21, PPP1R26, PPP1R26-AS1, PPP1R35, PPP1R35-AS1, PPP1R36, PPP1R37, PPP1R3B, PPP1R3C, PPP1R3D, PPP1R3E, PPP1R3F, PPP1R3G, PPP1R42,
PPP1R7, PPP1R8, PPP1R9A, PPP1R9B, PPP2CA, PPP2CB, PPP2R1A, PPP2R1B, PPP2R2A, PPP2R2B, PPP2R2C, PPP2R2D, PPP2R3A, PPP2R3B, PPP2R3C, PPP2R5A, PPP2R5B, PPP2R5C, PPP2R5D, PPP2R5E, PPP3CA, PPP3CA-DT, PPP3CB, PPP3CB-AS1, PPP3CC,
PPP3R1, PPP4C, PPP4R1, PPP4R2, PPP4R3A, PPP4R3B, PPP4R3B-DT, PPP4R4, PPP5C, PPP5D1P, PPP6C, PPP6R1, PPP6R2, PPP6R3, PPRC1, PPT1, PPT2, PPT2-EGFL8, PPTC7, PPWD1, PQBP1, PRAC1, PRAC2, PRADC1, PRAF2,
PRAG1, PRAME, PRAME-AS, PRANCR, PRC1, PRCC, PRCD, PRCP, PRDM1, PRDM10, PRDM10-DT, PRDM11, PRDM15, PRDM16, PRDM16-DT, PRDM2, PRDM4, PRDM5, PRDM8, PRDM8-AS1, PRDM9, PRDX1, PRDX2, PRDX3, PRDX4,
PRDX5, PRDX6, PREB, PRECSIT, PRELID1, PRELID2, PRELID3A, PRELID3B, PRELID3BP5, PRELP, PREP, PREPL, PREX1, PREX2, PRH1, PRH1-PRR4, PRICKLE1, PRICKLE2, PRICKLE2-AS3, PRICKLE3, PRIM1, PRIM2, PRIMA1, PRIMPOL, PRKAA1,
PRKAA2, PRKAB1, PRKAB2, PRKACA, PRKACB, PRKAG1, PRKAG2, PRKAG3, PRKAR1A, PRKAR1B, PRKAR1B-AS2, PRKAR2A, PRKAR2A-AS1, PRKAR2B, PRKCA, PRKCB, PRKCD, PRKCE, PRKCG, PRKCH, PRKCH-AS1, PRKCI, PRKCQ, PRKCQ-AS1, PRKCSH,
PRKCZ, PRKCZ-DT, PRKD1, PRKD2, PRKD3, PRKD3-DT, PRKDC, PRKG1, PRKG1-AS1, PRKG2, PRKG2-AS1, PRKN, PRKRA, PRKRIP1, PRKX, PRLHR, PRLR, PRMT1, PRMT2, PRMT2IP, PRMT3, PRMT5, PRMT5-DT, PRMT6, PRMT7,
PRMT9, PRNP, PRO1804, PROC, PROCA1, PROCR, PRODH2, PRODHLP, PROM2, PRORP, PRORSD1P, PROS1, PROSER1, PROSER2, PROSER2-AS1, PROSER3, PROX1, PROX1-AS1, PROZ, PRP4K, PRPF18, PRPF19, PRPF3, PRPF31, PRPF38A,
PRPF38B, PRPF39, PRPF39-DT, PRPF4, PRPF40A, PRPF40B, PRPF6, PRPF8, PRPH, PRPS1, PRPS2, PRPSAP1, PRPSAP2, PRR11, PRR12, PRR13, PRR14, PRR14L, PRR15, PRR15L, PRR16, PRR18, PRR27, PRR29, PRR3,
PRR36, PRR4, PRR5, PRR5-ARHGAP8, PRR5L, PRR7, PRR9, PRRC1, PRRC2A, PRRC2B, PRRC2C, PRRG1, PRRG2, PRRG4, PRRT1, PRRT1B, PRRT2, PRRT3, PRRT3-AS1, PRRT4, PRRX1, PRRX2, PRSS12, PRSS16, PRSS22,
PRSS23, PRSS27, PRSS35, PRSS51, PRSS56, PRSS8, PRTFDC1, PRTG, PRUNE1, PRUNE2, PRXL2A, PRXL2B, PRXL2C, PSAP, PSAPL1, PSAT1, PSCA, PSD, PSD2, PSD2-AS1, PSD3, PSD3-AS1, PSD4, PSEN1, PSEN2,
PSENEN, PSG8-AS1, PSIP1, PSKH1, PSKH2, PSMA1, PSMA2, PSMA3, PSMA3-AS1, PSMA4, PSMA5, PSMA6, PSMA7, PSMB1, PSMB10, PSMB11, PSMB2, PSMB3, PSMB4, PSMB5, PSMB6, PSMB7, PSMB8, PSMB8-AS1, PSMB9,
PSMC1, PSMC1P11, PSMC2, PSMC3, PSMC3IP, PSMC4, PSMC5, PSMC6, PSMD1, PSMD10, PSMD10P3, PSMD11, PSMD12, PSMD13, PSMD14, PSMD14-DT, PSMD2, PSMD3, PSMD4, PSMD5, PSMD6, PSMD7, PSMD7-DT, PSMD8, PSMD9,
PSME1, PSME2, PSME2P3, PSME3, PSME3IP1, PSME4, PSMF1, PSMG1, PSMG2, PSMG3, PSMG3-AS1, PSMG4, PSORS1C1, PSPC1, PSPH, PSPN, PSRC1, PSTK, PSTPIP2, PTAFR, PTAR1, PTBP1, PTBP2, PTBP3, PTCD1,
PTCD2, PTCD3, PTCH1, PTCHD1, PTDSS1, PTDSS2, PTEN, PTENP1, PTENP1-AS, PTER, PTGDR, PTGDS, PTGER1, PTGER2, PTGER3, PTGER4, PTGES, PTGES2, PTGES2-DT, PTGES3, PTGES3L, PTGES3L-AARSD1, PTGFR, PTGFRN, PTGR1,
PTGR2, PTGR3, PTGS1, PTGS2, PTH, PTH1R, PTHLH, PTK2, PTK2B, PTK6, PTK7, PTMA, PTMS, PTN, PTOV1, PTOV1-AS1, PTP4A1, PTP4A2, PTP4A3, PTPA, PTPDC1, PTPMT1, PTPN1, PTPN11, PTPN12,
PTPN13, PTPN14, PTPN18, PTPN2, PTPN20, PTPN21, PTPN22, PTPN23, PTPN23-DT, PTPN3, PTPN4, PTPN6, PTPN9, PTPRA, PTPRB, PTPRD, PTPRD-AS1, PTPRD-DT, PTPRE, PTPRF, PTPRG, PTPRG-AS1, PTPRH, PTPRJ, PTPRK,
PTPRM, PTPRN, PTPRN2, PTPRO, PTPRR, PTPRS, PTPRU, PTPRZ1, PTRH1, PTRH2, PTRHD1, PTS, PTTG1, PTTG1IP, PTX3, PUDP, PUF60, PUM1, PUM2, PUM3, PURA, PURB, PURG, PURPL, PUS1,
PUS10, PUS3, PUS7, PUS7L, PUSL1, PVALB, PVALEF, PVR, PVT1, PWP1, PWP2, PWWP2A, PWWP2B, PWWP3A, PWWP3B, PXDC1, PXDN, PXDNL, PXK, PXMP2, PXMP4, PXN, PXN-AS1, PXT1, PXYLP1,
PYCARD, PYCR1, PYCR2, PYCR3, PYDC1, PYGB, PYGL, PYGO1, PYGO2, PYM1, PYROXD1, PYROXD2, PYURF, PYY, QARS1, QDPR, QKI, QNG1, QPCT, QPCTL, QPRT, QRFP, QRICH1, QRSL1, QSER1,
QSOX1, QSOX2, QTGAL, QTMAN, QTRT1, QTRT2, R3HCC1, R3HCC1L, R3HDM1, R3HDM2, R3HDM2-DT, R3HDM4, RAB10, RAB11A, RAB11B, RAB11B-AS1, RAB11FIP1, RAB11FIP2, RAB11FIP3, RAB11FIP4, RAB11FIP5, RAB12, RAB13, RAB14, RAB15,
RAB17, RAB17-DT, RAB18, RAB19, RAB1A, RAB1B, RAB20, RAB21, RAB22A, RAB23, RAB24, RAB25, RAB26, RAB27A, RAB27B, RAB28, RAB29, RAB2A, RAB2B, RAB30, RAB30-DT, RAB31, RAB32, RAB33B, RAB33B-AS1,
RAB34, RAB35, RAB35-AS1, RAB36, RAB37, RAB38, RAB39A, RAB39B, RAB3A, RAB3B, RAB3C, RAB3D, RAB3GAP1, RAB3GAP2, RAB3IL1, RAB3IP, RAB3IP-DT, RAB40B, RAB40C, RAB42, RAB43, RAB4A, RAB4A-AS1, RAB4B, RAB5A,
RAB5B, RAB5C, RAB5IF, RAB6A, RAB6B, RAB6C, RAB6C-AS1, RAB7A, RAB8A, RAB8B, RAB9A, RAB9B, RABAC1, RABEP1, RABEP2, RABEPK, RABGAP1, RABGAP1L, RABGAP1L-DT, RABGEF1, RABGGTA, RABGGTB, RABIF, RABL2A, RABL2B,
RABL3, RABL6, RAC1, RAC2, RAC3, RACGAP1, RACK1, RAD1, RAD17, RAD18, RAD21, RAD21-AS1, RAD21L1, RAD23A, RAD23B, RAD50, RAD51, RAD51-AS1, RAD51AP1, RAD51AP2, RAD51B, RAD51C, RAD51D, RAD52, RAD54B,
RAD54L, RAD9A, RAD9B, RADIL, RADX, RAE1, RAET1E, RAET1E-AS1, RAET1G, RAET1K, RAET1L, RAF1, RAG1, RAI1, RAI14, RAI2, RALA, RALB, RALBP1, RALBP1P1, RALGAPA1, RALGAPA1P1, RALGAPA2, RALGAPB, RALGDS,
RALGPS1, RALGPS2, RALY, RALYL, RAMAC, RAMACL, RAMP1, RAN, RANBP1, RANBP10, RANBP17, RANBP2, RANBP3, RANBP3-DT, RANBP3L, RANBP6, RANBP9, RANGAP1, RANGRF, RAP1A, RAP1B, RAP1GAP, RAP1GAP2, RAP1GAP2-AS1, RAP1GDS1,
RAP2A, RAP2B, RAP2C, RAP2C-AS1, RAP2CP1, RAPGEF1, RAPGEF2, RAPGEF3, RAPGEF5, RAPGEF6, RAPGEFL1, RAPH1, RARA, RARB, RARG, RARRES1, RARRES2P6, RARRES2P9, RARS1, RARS2, RASA1, RASA2, RASA3, RASA4, RASA4B,
RASAL1, RASAL2, RASAL2-AS1, RASAL3, RASD1, RASD2, RASEF, RASGEF1A, RASGEF1B, RASGEF1C, RASGRF1, RASGRF2, RASGRP1, RASGRP2, RASGRP3, RASGRP4, RASIP1, RASL10A, RASL10B, RASL11A, RASL11B, RASSF1, RASSF1-AS1, RASSF10, RASSF2
